Factor: FOXJ3 (forkhead box J3)
Organism: Homo sapiens
Source: ChIP-Atlas target genes
Method: ChIP-seq peaks within 1 kb of the transcription start site, averaged over public experiments; at most 1,000 genes are listed

Genes ranked by mean peak score (1000):
NPAS4, XKR7, MTRNR2L2, DYNLT4, BTBD19, HTR5A, JUND, MTRNR2L8, HDX, IQSEC3, ARL4A, EPHA10, CELSR3, PRKN, PACRG, PLEKHM3, ERLEC1, ASB3, KLHL18, KIF9, CIMAP3, MYADM, MLF1, SLC60A2, CFAP43,
NOP14, GRK4, DHX40, ERICH6, UFSP2, YTHDC1, SLC45A4, CFAP298-TCP10L, CFAP298, MARCHF8, ZSCAN18, MNS1, PHOSPHO2, CFAP210, WDR74, MOK, RAPGEF2, WDR48, SCN11A, L1CAM, CFAP54, TXNIP, ECT2, RAB37, ZNF487,
WDR36, IFT70A, GET1-SH3BGR, GET1, UBXN10, PLA2G2C, CBLL1, SPATA2, TNFAIP1, IFT20, GLRA1, RHBDD1, CPLX2, SF3A3, NEK11, ASTE1, UBL7, IFT70B, NKAP, GTF3C3, CYB5R4, HNMT, DCP1A, SSBP1, SRFBP1,
CFAP126, TTI2, RPS6KA5, DGLUCY, HIBADH, ARMC3, POLDIP3, ATL3, SLC44A1, ZNF3, MTF2, SPOP, SF3B6, FAM228B, TAGLN2, VTA1, NMBR, ZCCHC7, USP2, KLF2, TBL1X, DNAH7, TRIM44, RFX1, CCDC91,
RFX3, MED23, DUSP11, HAL, DHX8, INTS1, IFT38, SNAP25, RPGR, NUF2, SPATA17, GPATCH2, HEMK2, FAM76A, RPL27, RANBP3, OPA1, MRPS23, CRBN, PEX3, ADAT2, FAM227B, DTWD1, CIMAP1C, HEXIM1,
SPAST, TCHP, MAML3, BCAS3, EFHC1, NOC3L, USPL1, HMGB1, RPS7, MAPK8IP2, TMEM242, FRA10AC1, DDX1, SPA17, SIAE, EAPP, TANK, DLC1, UBE2Z, RBBP5, POLR2J3, VNN3P, TACO1, IPO4, E2F6,
PRORP, PPP2R3C, NFE2L2, ZNF474, POLD3, CNTRL, C5, INTS12, GSTCD, UGT2B10, TSFM, RPL31, LRRC59, SLC24A1, INTS14, H4C12, AKAP9, CASC3, ELAPOR2, COPS8, LRRIQ3, FPGT-TNNI3K, FPGT, OSR2, CENPH,
NME1-NME2, NME1, BARHL1, KRT8, ADGRE5, DTD2, KIZ, ZFYVE27, SLC25A36, TRMT61B, DUS2, DDX28, CCNL1, PSMF1, INSM2, EVI5, BDNF, FGA, KANSL3, BET1, VPS29, RAD9B, LAMTOR5, GTF2H2, RFC1,
CYP2R1, SELENOP, MRPL19, FOXJ1, GTF2H2C, HPCAL1, DNAJC27, CREBL2, HPCA, CDK5RAP1, H4C15, H4C14, TRIB1, RRP12, NRL, DCAF11, CEP295, CLP1, POLR3E, CCDC146, MKS1, SPAG16, ZNF23, DCAF10, CENPF,
MFF, HBP1, EFHB, DRC8, TEFM, STX16, TOR1A, TPPP3, BOD1L1, NDUFAF5, ESF1, LEMD3, PGRMC2, MRPS31, ZNF212, NDUFS7, NAA20, TRIP4, SARAF, COMMD2, CCL20, WASHC2C, DDC, TRIM74, SEPSECS,
CIMIP5, KDM1A, KCTD5, BROX, ASNSD1, ASDURF, AIDA, SLC7A6OS, PRMT7, AP3S2, TOR2A, CFAP69, ABT1, GLTPD2, HSD17B11, RBMS1, DYNLRB2, UCHL5, RO60, PCNA, FAM8A1, CBFA2T2, CCDC117, TDP1, EFCAB11,
IFT56, IL1RN, GTF2H2C_2, USP30, WTAP, SOD2, IRS1, MANBAL, WBP2, UAP1, PTPN4, LRRC37A3, MEA1, MCM7, KLHDC3, AP4M1, TOR1AIP1, MOB4, BAIAP2, THAP5, RPS14, DNAJB9, BNIP3L, MFAP3, FAM114A2,
KDM3A, COMMD9, MTERF1, CHMP1B, NOL7, H4C11, ARSB, RPL37, EXO1, CCDC66, ENOSF1, PIGK, NDRG1, MTMR14, C10orf88, BCLAF1, ZNF497, MTIF2, COX16, PFDN4, HDAC2, SAXO2, EFL1, CCDC107, TBC1D19,
NUP107, DRG2, MDN1, PARL, ATP5MC2, NR0B2, TIGD1, TCF4, POLG, EIF4E2, NDUFAF1, ZC3H6, PCK1, C2, RANBP2, DAB2IP, LRGUK, CFAP45, ZBTB45, SNX17, EIF2B4, HUS1, FZD1, ABLIM1, ING3,
AIP, AARS2, STX18, C3orf86P, ZBTB40, THBS3, MTX1, IST1, AAR2, PRMT5, RAB5IF, NOL11, ATR, NUP214, RIF1, CSTF1, AURKA, NDUFC2-KCTD14, NDUFC2, LDAH, VCPKMT, UTP11, SDHAF3, G6PC3, TBC1D15,
SIRT4, RPS3A, DUSP1, RAD50, NDUFS3, KBTBD4, IRF9, YAE1, ZNF292, TMEM248, TBL3, PAXBP1, MBTPS1, RPS27L, SLC51B, RPS20, RBM45, TMEM140, RBM28, TFB2M, NDUFA12, MRPL40, HIRA, CNST, TMEM230,
RBM48, PIK3R3, PEX1, DDX18, ZNF354C, TTC14, TMEM14A, NUP153, MIER1, DSTYK, DNAI4, AURKAIP1, RBSN, ZCWPW1, MEPCE, CCDC86, FAM133B, ARID2, TMX4, PKP4, PIKFYVE, LRRC57, HAUS2, CX3CL1, NCOA5,
CWC25, RGPD8, RGPD6, RGPD5, LOC112694756, RRM1, LRP6, DHDDS, BMS1, ALG10B, SOS1, KIF27, H4C3, FHL2, GOT2, DNAJC19, MKRN1, ZCCHC4, VPS33A, SRSF7, SRSF11, IKZF5, CLGN, CDIP1, ACADSB,
KIF15, KIAA1143, CCNA2, REXO5, RCL1, ERI2, ZBBX, ETFDH, COQ7, C4orf46, C4BPB, STAT1, SLC8A1, TOMM7, IFT172, ZNF721, PRKCZ, PIGG, MARCHF7, CISD1, SLC25A51, ABCA3, TAMM41, HECTD1, SIRT1,
NEURL2, MRPS14, MRPL38, CTSA, TMEM167B, CPPED1, WDR70, APOL2, PFKM, EPRS1, IMPDH2, API5, RNASEH1, INO80C, SH3BP5L, GOLGB1, HINT3, DDX25, CGGBP1, CCDC174, C3orf38, LRRC40, DNAJC24, DCDC1, FANCD2,
PPP1R15A, MRPL21, IGHMBP2, IDH3B, CCDC28A, THOC5, NR1D1, JUNB, ZNF282, TATDN3, NSL1, FAM162A, MIX23, ZNF529, TTC32, SST, MRPL24, DCP1B, CCDC59, DMAP1, RRM2B, LAMP1, CYCS, SCAND1, SCAF11,
C12orf57, UTP14C, POLR3B, CHGB, TNFRSF19, SSBP2, CILK1, NFIA, YARS1, S100PBP, RMDN2, EXD2, TMEM170A, TFDP2, FASTKD4, AQR, SLX1B, SLX1A, FOXJ3, BOLA2B, BOLA2-SMG1P6, BOLA2, SUGT1, SHISAL2A, COMMD1,
SUPT7L, SLC4A1AP, RSPH3, FUZ, DPY19L4, PKN2, METTL9, MRPL1, EIF2B3, ARIH1, ZNF501, TMA16, PAFAH2, ASXL1, ZSCAN30, MRPL39, CDC16, HIRIP3, DHRS3, MRPL27, EME1, DNAJC11, ANKRD46, AMBRA1, TSSC4,
NR2F1, MRPL3, WFDC3, DNTTIP1, CCN2, OAZ2, ATG7, RPL5, PSMD9, LCORL, HPD, AHSG, ZNF461, MRM3, GLOD4, FUT5, SLC35A3, KRR1, TMEM67, NUP42, NHLRC1, GNG4, CHEK1, SLC29A3, MAGOHB,
CPOX, COX18, UBN2, RPGRIP1L, FTO, LIN54, HIPK1, TOP3B, TMCO6, RPL35A, MAGOH, DRC9, TPRKB, TFRC, UCP2, POLR1F, CRNKL1, CFAP61, SDHD, TIPARP, CRADD, TVP23B, RFC2, MAT2B, CMTR2,
TIMM22, FAM163B, PPOX, UTP25, TMEM14B, MRPL58, CALM2, NLRC4, BSDC1, PRADC1, CCT7, UBR2, SNX13, PSMD3, MRPS16, GTPBP10, DYRK2, RWDD1, RPS13, PRM1, DNMT3A, CUL5, ATP5MF-PTCD1, ATP5MF, MRPL17,
GPN1, FAM47E-STBD1, FAM47E, CCDC121, NBPF1, FCHO2, ATG14, VIRMA, UFL1, TNIP1, RABGEF1, FUT8, SLC33A1, MRPL45, LARS2, DBH, ZC3H10, RARS1, C2CD5, TMEM101, SEC14L1, PSMB6, ARRDC3, SF3B5, MNAT1,
ITFG2, TDP2, PNPLA8, HPN, ACOT13, SURF6, NCAM1, COA3, CNTD1, PMS2, HPR, DPP8, AIMP2, USP19, UBE2Q1, SERPIND1, GTF2H3, EIF2B1, CAAP1, AGBL3, GREB1, FRG1, CYP20A1, PLS1, MRPS18C,
HELQ, ZKSCAN8, SNRPB2, BUB1B, UGGT1, UCKL1, COPS7B, DTX2, PGC, ANKS4B, WDR35, ELOVL6, DR1, CCNC, AATF, RABGGTA, OGA, MRPS21, SPHK2, RPL18, PPARGC1A, EIF3C, TP53I3, DPY30, SRSF1,
CCDC126, DYNC2I1, DLAT, DDX19B, CCNDBP1, PHLPP1, MRPL53, C19orf53, ATXN2L, ZFPL1, GTF2B, EIF4A3, CDCA5, ZNF337, SAR1B, POLR1H, HSF1, CEP126, BOP1, TEKT1, TREX1, PNPT1, MAK16, HEXA, DDX41,
CATSPERG, ZNF26, RRN3, LYZ, HNRNPD, TCAF1, NOL10, MRPL44, STEAP2, RLF, RFFL, CCNT1, CCAR2, C6orf89, STK35, NGEF, STARD4, PPP1R3C, FGL1, ARHGAP24, TMEM161B, NEUROD4, MAK, ZCCHC9, IL15RA,
ZNF785, UCHL3, DCLRE1B, COMMD6, AP4B1, ABHD12, PUS10, PEX13, NAGK, HNRNPF, GINS1, COIL, TCP1, STMP1, SNRPC, MRPL18, EIF3D, CTR9, TXNDC9, TINF2, EIF5B, MED4, KIF6, FAM149B1, ECD,
CDK12, SNRPE, MFAP3L, DNAH14, CEP83, SPAG1, NUP54, GMCL1, YIPF4, MYH7B, GSS, GRPEL2, FBXL18, TOMM5, TM2D1, PIK3CA, OSBPL7, EXD1, CHP1, ASB8, ZER1, SEPTIN9, PCOLCE, GINS3, EMILIN1,
YPEL5, TMEM18, FAAP20, DAAM1, VPS50, TBC1D22A, SNRPB, KIFC1, HEPACAM2, BAHCC1, WWOX, U2SURP, PPP4R3B, CAPS2, HMGN4, EFTUD2, DNAAF19, HERPUD1, GORASP2, P2RX6, NSUN5, COPS7A, VPS35L, TMEM186, SAXO1,
RRAGA, PMM2, ZNF420, SNAPC5, BMF, TBC1D32, SLC30A6, ELAVL4, RRP15, GARS1, MEMO1, ALKBH2, ERCC6L2, CTDSP2, TIPIN, SLC39A10, PCBP2, EPC2, DYNC2LI1, ZNF484, SENP1, SCRN3, CIRSR, TAF1B, SCNM1,
LYSMD1, KLHL12, KLF4, GPS2, PSMD12, TFIP11, MPHOSPH10, MCEE, FYB2, TTC33, TTC3, PMPCB, PIH1D1, MED15, BANP, NOC4L, DDX51, ZNF250, SNX29, TRMO, CTNNBL1, ZP3, ZSCAN25, PPP6R1, PI4K2A,
NAF1, HNF4G, ERCC5, AGT, UTP3, STAM2, MAPK14, UGT2B4, TMEM106B, RPS15A, PSMD5, POPDC2, ACAD9, TPK1, MAZ, LNPEP, ZNG1E, ATG16L1, SH2B1, KLHDC10, BDP1, HIBCH, ATIC, ZNF589, MSL2,
FABP1, CFB, ARL6IP1, TFAM, SECISBP2L, NOB1, MRPS15, MRPL12, FOXO6, FANCL, DIABLO, AKAP1, SHF, RAF1, OGDHL, HIKESHI, ZNF473, VRK3, RPA2, PCGF1, JAML, SSUH2, TRMT10C, TM9SF1, RMND1,
DCPH1, C18orf32, ATP5MC3, RBM18, POLR2C, MRRF, SH3D19, RHOBTB1, BRAP, ATAD2B, ACAD10, ABCB10, NR1H2, CFAP20, POMP, ICE2, CEP350, ANKRD36, ADK, ACOX3, ZNF593, UGP2, TBC1D16, STK16, GLB1L,
CCDC40, C1orf232, ARL14EP, ZNF862, ZC3H15, GFOD1, ASNS, ZNF740, FASTKD1, TSLIG3B, CSAD, CLASP2, ZNF286A, UBOX5, NUDT15, GOLGA5, FASTKD5, TMEM60, PRR3, PHTF2, IPO11, GNL1, EEIG1, CDC73, AHCTF1
